# Tub FtsZ C

Organism: Homo sapiens
Source: Enrichr library Pfam InterPro Domains
Set type: genes whose proteins contain a domain or belong to a family
Resource: ftp://ftp.ebi.ac.uk/pub/databases/interpro/

Genes (22):
- TUBB4B (tubulin beta 4B class IVb)
- TUBAL3 (tubulin alpha like 3)
- TUBE1 (tubulin epsilon 1)
- TUBB7P (tubulin beta 7 pseudogene)
- RP11-631M21.2
- TUBB1 (tubulin beta 1 class VI)
- TUBB2A (tubulin beta 2A class IIa)
- TUBA3E (tubulin alpha 3e)
- TUBA1C (tubulin alpha 1c)
- TUBA3C (tubulin alpha 3c)
- TUBA8 (tubulin alpha 8)
- TUBG1 (tubulin gamma 1)
- TUBB4A (tubulin beta 4A class IVa)
- TUBG2 (tubulin gamma 2)
- TUBB (tubulin beta class I)
- TUBA1A (tubulin alpha 1a)
- TUBB2B (tubulin beta 2B class IIb)
- IPR008280
- TUBB6 (tubulin beta 6 class V)
- TUBA1B (tubulin alpha 1b)
- TUBA4A (tubulin alpha 4a)
- TUBB3 (tubulin beta 3 class III)
